Organism: Homo sapiens
Source: Harmonizome dataset Pathway Commons Protein-Protein Interactions
Set type: interacting protein
Association: protein-protein associations from low-throughput or high-throughput protein-protein interaction data
Measurement: association by data aggregation

Genes (8):
BCAN CTRB1 CTRB2 HAPLN1 MMP1 MMP9 PLG PRSS1

Gene list: MMP10
matrix metallopeptidase 10. Proteins of the matrix metalloproteinase (MMP) family are involved in the breakdown of extracellular matrix in normal physiological processes, such as embryonic development, reproduction, and tissue remodeling, as well as in disease processes, such as arthritis and metastasis. Most MMP's are secreted as inactive proproteins which are activated when cleaved by extracellular proteinases. The enzyme encoded by this gene degrades proteoglycans and fibronectin. The gene is part of a cluster of MMP genes which localize to chromosome 11q22.3. [provided by RefSeq, Jul 2008] (NCBI Entrez Gene Database, 4319)
Link: http://www.ncbi.nlm.nih.gov/gene/4319
